KAT6A (Homo sapiens): relations recorded in MSigDB transcription factor motif sets

KAT6A has its expression controlled by ARNT; ESRRA; FOXF2; LEF1; MAX; MEIS1; MYB; MYC; MYCN; SOX5; SOX9; SRY.